Organism: Homo sapiens
Source: Enrichr library Rummagene transcription factors
Set type: gene sets mined from supplementary tables of open-access papers
Resource: https://rummagene.com/

Genes (357):
ABCC1, ABHD17C, ACP5, ADAM15, ADCY6, ADGRE2, ADGRE5, ADGRG5, ADK, AGPAT2, ALCAM, ANPEP, ANTXR2, ANXA2, ANXA2P2, AP1B1, ARFGAP3, ATF3, ATP6V0E2, ATP9A, B4GALT1, BAHCC1, BCL3, BHLHE40, BIN1,
BOLA1, BTLA, CARD11, CARD19, CBX1, CBX4, CCND3, CD24, CD300LF, CD302, CD33, CD34, CD36, CD44, CD48, CD83, CDC14B, CDC14C, CDCA7, CDKN1A, CEACAM1, CEACAM5, CEACAM6, CEACAM7, CEBPA,
CEBPB, CERK, CFP, CHCHD7, CHST12, CHST2, CLCF1, CLIP2, CNN3, CNR2, CREB5, CREM, CRIP2, CSF2RB, CSRP2, CYTIP, DAPK1, DCAF12, DDIT4, DEF8, DENND1B, DERL3, DIRAS1, DLGAP3, DLL1,
DNAJC1, DOK2, DUSP5, E2F2, EDEM1, EGR3, EHD2, EMILIN2, ENTPD1, ESAM, ETHE1, ETV3, EVA1B, F11R, FAM110A, FAM124B, FAM241A, FBXO25, FES, FGFR1, FHL3, FLT3, FOSB, FOSL2, FRMD4A,
FRMD8, FRMD8P1, FSCN1, FTH1, FURIN, FXYD5, GADD45B, GAS2L1, GATA3, GBP1, GBP2, GBP3, GCHFR, GCSAM, GGH, GLIPR1, GLUL, GOLIM4, GPM6B, GPR183, GSN, H6PD, HAAO, HAGHL, HBEGF,
HEATR5B, HGF, HHEX, HIP1, HMCES, HMGB3, HS3ST3B1, HSH2D, HTRA3, ICAM4, ID1, ID2, IFI27, IFI27L1, IFI27L2, IFI30, IGF2R, IL7R, IQGAP2, IRF7, IRF8, IRS2, ITGA6, ITGA9, ITGAE,
ITPKB, JMJD6, JOSD1, JUNB, KLF10, KLF2, KLF3, LATS2, LBH, LDLR, LDLRAD4, LEF1, LGALS2, LMO2, LPAR6, LRIG1, LRRK1, LSP1, LTBP3, LTBR, LYN, LYST, MACROD2, MAFF, MAGED1,
MAGED2, MAGEH1, MAP3K8, MBOAT1, MBOAT7, MCL1, MED26, MFGE8, MKNK2, MME, MMP11, MMP14, MMP2, MN1, MOB3A, MOB3B, MTURN, MVD, MXRA7, MYRIP, NDFIP1, NDRG1, NEDD9, NFIX, NFKBID,
NFKBIZ, NHERF2, NLRP3, NPDC1, NR4A1, NR4A2, NR4A3, NRARP, NREP, NSMF, OLFML2A, ORAI1, OSM, P2RX5, PALM, PCDH10, PDE4B, PER1, PFKFB3, PGM1, PHGDH, PHLDB3, PIM1, PIM3, PIMREG,
PLAUR, PLCG2, PLD6, PLP2, PLPPR2, PLXND1, PMM1, POMC, POU2AF1, PPP1R16B, PPP1R3G, PRDX1, PRKAR2B, PRSS57, PRXL2C, PSG1, PSG3, PSG4, PSG6, PSG7, PSG8, PSG9, PTGR1, PTPRD, PXDC1,
QRSL1, QSOX2, RAB13, RAB20, RAB3D, RAB40A, RAB40AL, RAB40B, RAB43, RAG1, RALGPS2, RAP1B, RAP1BL, RASGEF1B, RFTN1, RGS1, RGS18, RGS2, RILPL2, RIN3, RIPK2, RMI2, RNASE6, RPH3AL, RUNX2,
S100A16, S100A4, SALL4, SAMSN1, SCN1B, SCN3A, SEC11C, SEL1L3, SELL, SEPTIN1, SERPINB6, SERPINF1, SESN2, SFXN1, SFXN3, SH2B3, SIGLEC6, SIK1, SKI, SLAIN1, SLC2A14, SLC2A3, SLC30A1, SLC35D2, SLC39A3,
SLC45A3, SLC7A5, SLC7A7, SLFN11, SLFN13, SNAI1, SNX30, SOCS3, SPART, SPHK1, SPOCK2, SPP1, STAB1, STAG3, STAT2, STIM2, STING1, STK17B, STK39, SUCLG2, SUSD1, SYNE2, TAF13, TAMALIN, TBC1D16,
TBKBP1, TCL1A, TESK2, TEX30, TFPI, TGFB1, THEMIS2, TIGD3, TJP2, TMCC3, TMEM131L, TMEM156, TMEM263, TMSB4X, TNFSF9, TNRC18, TOB1, TPD52L2, TPM4, TRIM58, TRIP6, TTC28, TTC7B, USP36, VNN1,
WEE1, ZAP70, ZBTB46, ZFP36, ZMYM6, ZWINT, ZYX

Gene list: PMC5287225-supp Gr.209163.116 Supplemental Table S4.xlsx-Table S4-Supplemental Table S4 Differentially Expressed Genes Related To ZNF384-rearranged ALL ZNF384
Study: PMC5287225
